Organism: Sus scrofa
Source: Gene Ontology annotations
Aspect: biological process
Evidence codes: IBA biological aspect of ancestor; IEA electronic annotation; ISS sequence or structural similarity

Genes annotated directly (1):
- UBE2D3 (ubiquitin conjugating enzyme E2 D3): involved in, IBA; IEA; ISS

Genes annotated directly: involved in, IEA (62):
- ANAPC1 (anaphase promoting complex subunit 1)
- ANAPC10 (anaphase promoting complex subunit 10)
- ANAPC15 (anaphase promoting complex subunit 15)
- ANAPC16 (anaphase promoting complex subunit 16)
- ANAPC4 (anaphase promoting complex subunit 4)
- ANAPC5 (anaphase promoting complex subunit 5)
- ANAPC7 (anaphase promoting complex subunit 7)
- ARIH2 (ariadne RBR E3 ubiquitin protein ligase 2)
- BFAR (bifunctional apoptosis regulator)
- BTRC (beta-transducin repeat containing E3 ubiquitin protein ligase)
- CDC23 (cell division cycle 23)
- CDC26 (cell division cycle 26)
- CDC34 (cell division cycle 34, ubiqiutin conjugating enzyme)
- CUL1 (cullin 1)
- CUL3 (cullin 3)
- DTX3L (deltex E3 ubiquitin ligase 3L)
- DTX4 (deltex E3 ubiquitin ligase 4)
- FBXO45 (F-box protein 45)
- FBXO9 (F-box protein 9)
- HACE1 (HECT domain and ankyrin repeat containing E3 ubiquitin protein ligase 1)
- KBTBD2 (kelch repeat and BTB domain containing 2)
- KBTBD6 (kelch repeat and BTB domain-containing protein 6)
- KCMF1 (potassium channel modulatory factor 1)
- LOC102165807 (E3 ubiquitin-protein ligase Itchy homolog)
- MARCHF5 (membrane associated ring-CH-type finger 5)
- MARCHF6 (membrane associated ring-CH-type finger 6)
- MID2 (midline 2)
- NEDD4L (NEDD4 like E3 ubiquitin protein ligase)
- RBX1 (ring-box 1)
- RNF115 (ring finger protein 115)
- RNF152 (ring finger protein 152)
- RNF170 (ring finger protein 170)
- RNF187 (ring finger protein 187)
- RNF216 (ring finger protein 216)
- RNF34 (ring finger protein 34)
- RNF5 (ring finger protein 5)
- SKP1 (S-phase kinase associated protein 1)
- SPSB3 (splA/ryanodine receptor domain and SOCS box containing 3)
- SYVN1 (synoviolin 1)
- TNFAIP3 (TNF alpha induced protein 3)
- TOPORS (TOP1 binding arginine/serine rich protein, E3 ubiquitin ligase)
- TRIM21 (tripartite motif containing 21)
- TRIM25 (tripartite motif containing 25)
- TRIM32 (tripartite motif containing 32)
- TRIM45 (tripartite motif containing 45)
- TRIM55 (tripartite motif containing 55)
- TRIM6 (tripartite motif containing 6)
- TRIM65 (tripartite motif containing 65)
- TTC3 (tetratricopeptide repeat domain 3)
- UBE2A (ubiquitin conjugating enzyme E2 A)
- UBE2C (ubiquitin conjugating enzyme E2 C)
- UBE2D4 (ubiquitin conjugating enzyme E2 D4)
- UBE2G2 (ubiquitin conjugating enzyme E2 G2)
- UBE2H (ubiquitin conjugating enzyme E2 H)
- UBE2K (ubiquitin conjugating enzyme E2 K)
- UBE2Q2 (ubiquitin conjugating enzyme E2 Q2)
- UBE2R2 (ubiquitin conjugating enzyme E2 R2)
- UBE2T (ubiquitin conjugating enzyme E2 T)
- UBE3A (ubiquitin protein ligase E3A)
- UBE3C (ubiquitin protein ligase E3C)
- UBR4 (ubiquitin protein ligase E3 component n-recognin 4)
- UBR5 (ubiquitin protein ligase E3 component n-recognin 5)

Genes annotated directly: involved in, IBA (5):
- A0A4X1W2Y5
- ZNRF2 (zinc and ring finger 2)
- A0A287ARH9
- LOC100739840 (E3 ubiquitin-protein ligase ZNRF1)
- A0A8W4FRB3

Genes annotated directly: involved in, IBA; IEA (7):
AMFR, FBXO38, PELI1, RNF8, UBE2E1, UBE2E2, UBE2E3

GO term: protein K48-linked ubiquitination
A protein ubiquitination process in which a polymer of ubiquitin, formed by linkages between lysine residues at position 48 of the ubiquitin monomers, is added to a protein. K48-linked ubiquitination targets the substrate protein for degradation.
Identifier: GO:0070936
Synonyms: protein K48-linked polyubiquitination
Parent terms: is a protein polyubiquitination
